microRNA set: valine transport (GO:0015829)
Species: Homo sapiens
Database: miEAA, GO Annotations indirect mature

microRNAs (275):
hsa-miR-29b-2-5p, hsa-miR-6846-3p, hsa-miR-6816-5p, hsa-miR-6512-3p, hsa-miR-4264, hsa-miR-3661, hsa-miR-296-5p, hsa-miR-4441, hsa-miR-4488, hsa-miR-3911, hsa-miR-4704-3p, hsa-miR-7160-5p, hsa-miR-761, hsa-miR-6760-5p, hsa-miR-612, hsa-miR-3139, hsa-miR-6786-3p, hsa-miR-28-5p, hsa-miR-4781-5p, hsa-miR-5693, hsa-miR-181a-2-3p, hsa-miR-5698, hsa-miR-15a-5p, hsa-miR-6165, hsa-miR-3180-3p,
hsa-miR-625-5p, hsa-miR-4745-5p, hsa-miR-485-5p, hsa-miR-7160-3p, hsa-miR-598-3p, hsa-miR-6754-5p, hsa-miR-33b-5p, hsa-miR-3155b, hsa-miR-6884-5p, hsa-miR-3612, hsa-miR-30a-5p, hsa-miR-4796-3p, hsa-miR-3179, hsa-miR-3192-5p, hsa-miR-665, hsa-miR-6499-3p, hsa-miR-3934-3p, hsa-miR-588, hsa-miR-4481, hsa-miR-6781-5p, hsa-miR-4722-5p, hsa-miR-6129, hsa-miR-1539, hsa-miR-6794-5p, hsa-miR-8085,
hsa-miR-3187-3p, hsa-miR-3937, hsa-miR-3133, hsa-miR-4700-3p, hsa-miR-4271, hsa-miR-4734, hsa-miR-6130, hsa-miR-4723-5p, hsa-miR-194-3p, hsa-miR-205-3p, hsa-miR-132-5p, hsa-miR-92a-3p, hsa-miR-1908-5p, hsa-miR-4755-3p, hsa-miR-4706, hsa-miR-4530, hsa-miR-184, hsa-miR-6889-5p, hsa-miR-6785-5p, hsa-miR-4260, hsa-miR-22-3p, hsa-miR-4690-5p, hsa-miR-3126-5p, hsa-miR-4697-5p, hsa-miR-3689a-3p,
hsa-miR-5000-3p, hsa-miR-6762-3p, hsa-miR-30b-3p, hsa-miR-4285, hsa-miR-6778-3p, hsa-miR-658, hsa-miR-631, hsa-miR-185-3p, hsa-miR-542-3p, hsa-miR-3136-3p, hsa-miR-8059, hsa-miR-1226-5p, hsa-miR-1224-3p, hsa-miR-4749-5p, hsa-miR-1227-5p, hsa-miR-6780a-5p, hsa-miR-8052, hsa-miR-548s, hsa-miR-5189-5p, hsa-miR-3155a, hsa-miR-4510, hsa-miR-7-5p, hsa-miR-6828-5p, hsa-miR-126-3p, hsa-miR-765,
hsa-miR-10a-5p, hsa-miR-4443, hsa-miR-873-5p, hsa-miR-7847-3p, hsa-miR-4716-3p, hsa-miR-6877-5p, hsa-miR-4311, hsa-miR-6853-5p, hsa-miR-548ba, hsa-miR-6515-5p, hsa-miR-504-3p, hsa-miR-3189-3p, hsa-miR-6780b-5p, hsa-miR-3135a, hsa-miR-6829-3p, hsa-miR-4435, hsa-miR-30e-5p, hsa-miR-6820-5p, hsa-miR-186-5p, hsa-miR-708-5p, hsa-miR-193b-3p, hsa-miR-3187-5p, hsa-miR-3196, hsa-miR-195-5p, hsa-miR-4515,
hsa-miR-3689b-3p, hsa-miR-30b-5p, hsa-miR-4691-3p, hsa-miR-4476, hsa-miR-4709-5p, hsa-miR-4531, hsa-miR-7155-3p, hsa-miR-30c-5p, hsa-miR-122-5p, hsa-miR-4436a, hsa-miR-548ai, hsa-miR-570-5p, hsa-miR-626, hsa-miR-3929, hsa-miR-6813-5p, hsa-miR-24-1-5p, hsa-miR-6721-5p, hsa-miR-5700, hsa-miR-6506-5p, hsa-miR-3619-5p, hsa-miR-6829-5p, hsa-miR-4697-3p, hsa-miR-5703, hsa-miR-3148, hsa-miR-5584-5p,
hsa-miR-4779, hsa-miR-548c-3p, hsa-miR-6777-5p, hsa-miR-6728-5p, hsa-miR-3689d, hsa-miR-4475, hsa-miR-6773-5p, hsa-miR-5197-3p, hsa-miR-140-3p, hsa-miR-15b-5p, hsa-miR-4306, hsa-miR-3202, hsa-miR-5008-5p, hsa-miR-6755-5p, hsa-miR-6851-5p, hsa-miR-6876-5p, hsa-miR-3611, hsa-miR-6854-5p, hsa-miR-6821-5p, hsa-miR-6891-5p, hsa-miR-92b-5p, hsa-miR-7851-3p, hsa-miR-5196-5p, hsa-miR-6133, hsa-miR-4728-5p,
hsa-miR-4797-5p, hsa-miR-6875-5p, hsa-miR-1285-3p, hsa-miR-5186, hsa-miR-493-3p, hsa-miR-1249-5p, hsa-miR-9500, hsa-miR-219b-5p, hsa-miR-6779-5p, hsa-miR-6787-5p, hsa-miR-7515, hsa-miR-6860, hsa-miR-4302, hsa-miR-6724-5p, hsa-miR-449b-3p, hsa-miR-484, hsa-miR-2115-3p, hsa-miR-3154, hsa-miR-6731-5p, hsa-miR-6844, hsa-miR-1260a, hsa-miR-604, hsa-miR-650, hsa-miR-769-5p, hsa-miR-1255b-5p,
hsa-miR-6799-5p, hsa-miR-6127, hsa-miR-647, hsa-miR-223-3p, hsa-miR-6720-5p, hsa-miR-412-3p, hsa-miR-6882-3p, hsa-miR-671-5p, hsa-miR-296-3p, hsa-miR-6757-5p, hsa-miR-3180, hsa-miR-6890-3p, hsa-miR-338-3p, hsa-miR-7111-5p, hsa-miR-4471, hsa-miR-6734-5p, hsa-miR-4650-5p, hsa-miR-574-5p, hsa-miR-5195-5p, hsa-miR-33a-5p, hsa-miR-4644, hsa-miR-6883-5p, hsa-miR-4663, hsa-miR-185-5p, hsa-miR-3689c,
hsa-miR-24-2-5p, hsa-miR-6870-5p, hsa-miR-6836-3p, hsa-miR-3173-3p, hsa-miR-7977, hsa-miR-619-5p, hsa-miR-7106-5p, hsa-miR-1273h-5p, hsa-miR-6509-3p, hsa-miR-4701-5p, hsa-miR-532-3p, hsa-miR-4478, hsa-miR-663a, hsa-miR-4747-5p, hsa-miR-6797-5p, hsa-miR-1292-5p, hsa-miR-6825-5p, hsa-miR-1237-5p, hsa-miR-4711-5p, hsa-miR-3065-3p, hsa-miR-4270, hsa-miR-4725-3p, hsa-miR-6085, hsa-miR-1264, hsa-miR-4668-5p,
hsa-miR-3199, hsa-miR-4267, hsa-miR-5187-5p, hsa-miR-6791-3p, hsa-miR-4428, hsa-miR-1260b, hsa-miR-4516, hsa-miR-548ag, hsa-miR-30d-5p, hsa-miR-16-5p, hsa-miR-193a-3p, hsa-miR-6834-5p, hsa-miR-1295a, hsa-miR-4434, hsa-miR-513b-3p, hsa-miR-1255a, hsa-miR-586, hsa-miR-214-3p, hsa-miR-551b-5p, hsa-miR-149-3p, hsa-miR-26b-5p, hsa-miR-8068, hsa-miR-6823-5p, hsa-miR-383-3p, hsa-miR-3664-3p
